# endopeptidase activator activity

Organism: Danio rerio
Source: Gene Ontology annotations
Aspect: molecular function
Evidence codes: ISS sequence or structural similarity; NAS non-traceable author statement

Binds to and increases the activity of an endopeptidase.

Genes annotated directly (1):
- adrm1 (ADRM1 26S proteasome ubiquitin receptor): enables, ISS

Complexes and other annotated entities (2):
- NLRP1 inflammasome, variant 1: enables, NAS PMID:12464617
- NLRP1 inflammasome, variant 2: enables, NAS PMID:12464617

Further genes annotated to more specific terms (3):
bada, si:dkey-10c21.1, pycard

Identifier: GO:0061133
Parent terms: is a peptidase activator activity; is a endopeptidase regulator activity
Child terms with annotated genes: cysteine-type endopeptidase activator activity (3)
